Organism: Homo sapiens
Source: DisGeNET, all sources
Class: Disease or Syndrome

Score below 0.1, mostly text-mined (8):
- MPO (myeloperoxidase)
- PRTN3 (proteinase 3)
- SMAD3 (SMAD family member 3)
- TNF (tumor necrosis factor)
- TNFSF13 (TNF superfamily member 13)
- ANP32B (acidic nuclear phosphoprotein 32 family member B)
- TNFSF13B (TNF superfamily member 13b)
- SMUG1 (single-strand-selective monofunctional uracil-DNA glycosylase 1)

Disease: Hypertrophic pachymeningitis
UMLS: C0948402
